Organism: Xenopus tropicalis
Source: Gene Ontology annotations
Aspect: biological process
Evidence codes: ISS sequence or structural similarity

Genes annotated directly (1):
- setdb2 (SET domain bifurcated 2): acts upstream of or within, ISS

GO term: left/right axis specification
The establishment, maintenance and elaboration of the left/right axis. The left/right axis is defined by a line that runs orthogonal to both the anterior/posterior and dorsal/ventral axes. Each side is defined from the viewpoint of the organism rather of the observer (as per anatomical axes).
Identifier: GO:0070986
Synonyms: left-right axis specification
Parent terms: is a axis specification; part of left/right pattern formation
